Rana latastei: curated Gene Ontology annotations
Source: UniProt-GOA
Evidence codes: EXP inferred from experiment

extracellular region (cellular component, GO:0005576)
- C0HLY1 (Brevinin-2LTa): located in, EXP PMID:27071218
- C0HLY2 (Brevinin-1LT): located in, EXP PMID:27071218
- C0HLX8 (Ranatuerin-2LT): located in, EXP PMID:27071218
- C0HLY0 (Brevinin-2LT): located in, EXP PMID:27071218
- C0HLY3 (Temporin-1LT): located in, EXP PMID:27071218
- C0HLY4 (Temporin-1LTa): located in, EXP PMID:27071218
- C0HLX9 (Ranatuerin-2LTa): located in, EXP PMID:27071218
